Factor: MBD4 (methyl-CpG binding domain 4, DNA glycosylase) (part 3 of 11)
Species: Homo sapiens
Database: GTRD 20.06
Method: at least one ChIP-seq meta-cluster of the factor in the promoter, -1000 to +100 bp from the transcription start site

Bound genes, continued:
PWWP3A ASMER1 AC026803.2 ZNF674 METRN TRUB1 ENSG00000279231 SPART-AS1 MAPT ENSG00000233438 GNAO1-DT ENSG00000280138 RHCG AC092803.1 NTHL1 RPL5P6 STAG2 CNOT10 AC025580.3 AIF1 C1R HCG22 PPM1B LDHD GRIP2
SUCLA2-AS1 AC126323.3 AL357078.1 CD96 ENSG00000226944 ERBB3 HLA-F CATSPERH ANKLE2 AC008050.1 KDSR PRO1804 ENSG00000255730 RIMS1 CEP85L RAB28 EN2 UBE2Q2P1 CCDC85A GALR2 PITPNM2-AS1 SLC13A5 MIR1323 ACBD7 CENPN
ENSG00000272562 PAMR1 IL12RB1 ENSG00000268412 VPS45 ACTG1P25 ENSG00000213078 AGMO ZNF444 SMAD3 ZYG11B ENSG00000258467 ENSG00000229666 GATD3 MT-TT RNA5SP276 HIRIP3 LINC03009 EYA2-AS1 MED15P9 PLD6 AC006960.3 ZNF516-DT AC104116.1 ENSG00000259557
PCDH8 FTH1P9 PDCL3 AC020611.2 TBX21 MIR7111 LXN SNORA74D RPS16P6 ENSG00000232334 AC021491.4 TPSG1 AC023790.2 AC099066.1 ENSG00000266978 LCT AC008700.1 CSMD3 MMP11 DZIP3 CATSPER3 SLC39A13 ITGA10 L3MBTL1 ZNF547
TAF4B AC000068.3 MIR4672 KPRP SYT5 KLF13 JPH2 ENSG00000212572 ZNF678 NUAK2 SERF2 ENSG00000280991 CTDNEP1 TRAPPC1 ENSG00000279491 ENSG00000256350 SGK3 ENSG00000243766 ZNF16 RNU6-593P LAMTOR4 ZNF589 KIF2C ENSG00000280744 ENSG00000271264
SGPL1 TSPY26P PCSK5 EFR3A LOC100422564 DNAJC10 SLC39A7 ENSG00000223791 FBXW2 GALNT11 ATP6V1G2 CSGALNACT2-DT PCAT19 RPL11P1 RN7SKP152 FGF8 ENSG00000236540 TXNRD1-AS1 MTCP1 ITGAD CES5A RNA5SP215 LOC105370802 FAM124B ZW10
KLHDC7A AP000757.2 EDAR GAN TENM2 PFDN4P1 ENSG00000240265 NUDT7 ENSG00000254607 TYW2 ADAM23 MIR4757 ZNF510 RNU6-590P NUS1 ABCD4 ENSG00000229559 AC007663.3 TAC3 GTF2B RN7SL483P ENSG00000264148 MIR7153 LTV1 ENSG00000231424
LINC02377 ENSG00000200890 MIR6715A LINC02982 ENSG00000214289 RPL18 RPL23AP82 ENSG00000269154 LINC01260 CPSF1P1 RNA5SP200 MAGI1-IT1 HPYR1 LNCPRESS1 TMEM240 SNN CREBBP ENSG00000233730 ENSG00000256879 PDE8B RNU4-57P A2M-AS1 PDCD10 ENSG00000260338 MIR4471
LOC124905013 CXCL13 EIF3K NKX1-2 FRS3 ENSG00000269388 ENSG00000261732 PRICKLE1 SEPTIN9-DT MIAT BOD1 LINC01366 CEP250 ENSG00000258737 SOX1 RNU6-12P ITPR3 FRA10AC1 ENSG00000211673 ENSG00000267385 RABGEF1P1 ELL2 H3P41 ENSG00000260450 ENSG00000272916
LGALS1 COX6A1P4 TMEM179B ENSG00000233225 ENSG00000276015 AC135178.4 CUZD1 MIR6068 AC005759.1 UPF2 TRAV23DV6 NAP1L4P3 PAQR6 AR ENSG00000270896 RNU6-1242P ENSG00000272741 MAPK11 LIPK RPL31P61 NCOA1 OSBPL5 METTL22 METAP1 LINC02541
SMPD4P1 AC090952.2 AC073578.2 CTU1 EPS8 AC114939.1 ROR1 CYP26B1 AC092279.1 ENSG00000259020 RNU6-145P CCDC174 ENSG00000251215 EYA2 AIFM1P1 ENSG00000229106 ENSG00000249407 LOC124904242 SNRNP40 RPUSD3 AL445228.1 ENSG00000239912 MIB1 ENSG00000230918 PHETA1
DNAJC9-AS1 MIR4699 IGLL5 PIGX PCBP4 GBA1 COX4I1 GLI4 TBC1D3P7 MIR4322 ABCA6 HNRNPF PARPBP TP53 ENSG00000277672 TUBA4B ENSG00000264574 WDR44 PMVK SMYD5 H2BC18 ENSG00000241539 AVEN ENSG00000237945 KRTAP5-AS1
CTSO RPL5P7 ENSG00000196656 EIF4A1P7 ENSG00000239969 ATOSA MROH2B AC007953.1 EIF3J ENSG00000236567 SBNO2 LOC100421985 ENSG00000257129 AC006042.1 HS6ST3 AC093915.1 SLC9D1 ADAM15 HNRNPCP10 AL596087.3 ENSG00000255105 ENSG00000258404 FCRL3-AS1 MEF2D PTTG1IP2
ENSG00000267101 NOVA1-DT AL592464.1 AL033384.1 AC010976.1 RCOR1 AL591845.1 PDHA1P1 AC026770.1 ZNRF2 AC092958.2 ENSG00000225755 VWA1 ABCB4 VCL ENSG00000258957 GNAL PLAAT5 NACC1 IKBKB-DT ENSG00000280129 AC015819.2 ARHGEF17 AP001619.1 AC092794.2
CRAMP1 RNF19B NEK11 DNMBP HDAC11 RNPS1 GUSBP5 PYGO2 DRC8 CRLF2 PRKCA AL590408.1 TRAJ10 GRAMD1A RAB10 LOC124900298 DLGAP5 LINC02540 ENSG00000219222 DDX11L10 BCL10 ENSG00000255992 ENSG00000242244 POLL AC131235.3
AC007598.1 GVINP1 PGAM1P13 ALB ENSG00000267337 SEMA6A-AS1 LOC105371129 ZNF136 LINC01852 ENSG00000234816 LINGO3 OPALIN SUPT4H1 PTBP1 RNA5SP66 MICU1 HDAC4-AS1 OR51G1 CLXN AC114489.1 TYRP1 LOXL2 P2RX5-TAX1BP3 GSTA6P ENSG00000225730
AP3S1 TRAF6 AL390866.1 ATG7 EIF4BP8 CD63-AS1 NXPE2P1 HLCS-AS1 DUOX1 MIR6893 RPL21P93 AGTRAP MACIR PCIF1 AC087521.3 ENSG00000258774 NBPF26 RNU2-2 PCGF5 DACT1 ENSG00000130703 MIR548H4 PPIL1 ENSG00000259322 TMEM63C
MIR4271 MRPL57P3 SYNE3-AS1 IL36B CKM ARHGAP24 ESD ENSG00000251685 GLIS2 TCERG1L ENSG00000280303 DLX1 ABLIM2 RNU6ATAC26P AL049780.1 ENSG00000267315 AC243654.3 CIRSR ENSG00000232022 EPHA10 ENSG00000250129 RAB9B LOC100288484 ENSG00000269403 RNU4-84P
PRR9 MIR638 ENSG00000243193 CCT4 GPD1 AC092435.3 APLF AL118556.1 SBK1 ENSG00000227632 OR4D5 AL645608.7 AC005288.1 TTC8 ENSG00000224647 AL662797.1 CSNK1A1 CPNE1 SNORD115-38 AC044839.2 DCBLD1 MRPL41 ASIC2 LACTB2 LAS1L
LOC105375050 C12orf60 BRMS1 CNN2 ACOX3 DPM3 PTN SNORA9B PEBP4 ENSG00000237436 RCC1 TBC1D8-AS1 CDH23 ENSG00000230731 TCL1B AC113418.1 TTC7A LOC105371574 ENTREP3 DBR1 LINC02594 MIR8073 RPL23AP62 JMJD1C AC090578.2
WNT10B FZD8 ABCF2 TGM1 LRTM1 RNA5SP227 RGMB ZMPSTE24 B4GALT7 FABP12P1 TUBAP10 MRGBP PRMT5-DT RAET1K Z97205.2 EXOSC4 PYGB TXNDC11 HMGB2 CBLB ENSG00000263884 ZAR1 ENSG00000249986 ENSG00000231032 LOC124904441
DPH7 AC020559.1 MIR6813 LMBR1L TEX26-AS1 FNDC7 ANAPC15 ENSG00000266954 GCATP1 GPRC5B TMED7 ENSG00000256861 ENSG00000261029 OR1F1 ENSG00000279876 AC118553.1 RAPGEF1 LAMTOR3 LINC01356 ENSG00000253981 CACNB3 MEGF8 MARCHF11-AS1 PRTN3 PTTG1IP
PPP6R3 ENSG00000249852 AP003119.3 RNU6-394P TTN RNU6-264P NRN1L THAP9 ENSG00000279322 ALDH1L2 AOC4P ENSG00000258290 MAGI2-AS3 TWSG1-DT ENSG00000254668 SNORA73 SLC22A10 UBQLN1-AS1 ENSG00000233081 UVRAG ENSG00000251619 PFKFB4 MST1 EGFL7 CCND2
ENSG00000229853 SERTAD3 AC006435.1 CYP26C1 LINC01774 PGC ENSG00000258982 RNU6-726P OR10J2P ZCCHC18 CLEC7A LINC01142 MIR6090 ENSG00000278952 ATR ASS1P3 ENSG00000267278 ZNF257 TTC39A-AS1 ENSG00000237173 GFM1 AL354950.2 DNAH7 PSRC1 SNORD61
ABHD12 LINC02263 ENSG00000235182 ALDH8A1 AHCTF1 VWA2 LOC101928014 TSPOAP1-AS1 CDK5RAP2 ZNF516 ENSG00000226644 TACO1 FRG2MP AL035416.1 ACNATP USP2 EBF3 ARL11 NHERF2 AC010735.2 ENSG00000233516 ENSG00000234332 AC107982.2 HNRNPA1P21 MASP1
ENSG00000258790 COL27A1 EXOC6B ITGA2 SLC25A39 ENSG00000279029 DOK1 PIM1 TOR1A AC003102.1 H3C11 ENSG00000259241 ENSG00000271200 AC068790.4 STK32C ENSG00000274647 RPL5P3 ENSG00000249786 AC117945.1 PANK1 CPNE4 MIR15B MACROH2A2 GRM7-AS1 OGDHL
ZC3H13 SEMA6A RNU6-82P TOR1AIP1 CMTM6 ENSG00000282728 NDUFAF1 LINC02293 ABCC8 RNU7-27P AP003306.1 ENSG00000267359 ENSG00000224566 SETD5 ABHD14A SPMIP5 MARK2P4 CELSR3 SPRY4 ENSG00000268400 SRRM1 APRG1 NME5 DNPEP-AS1 RAP1GDS1
ENSG00000256148 ENSG00000197943 AL365356.4 ZNF844 TMEM191B ENSG00000280560 MYO5B SGSM1 FMNL1 GRHL1 MIR661 SCML4 TOMM6 ENSG00000261557 MRPL36 ENSG00000260778 LSM1P2 CLIP2 KIAA1143 SLC25A6P6 PRAMEF12 RNU6-696P YOD1 AC073864.1 ENSG00000261227
RBM18 SLC18A1 GPATCH3 LINC02115 SLC34A1 ENSG00000241022 ENSG00000271118 RN7SL541P IGSF9 AP003119.1 IP6K2 CCDC13 APH1B EXTL3-AS1 CEP290 INO80C LOC124901990 ENSG00000252139 ORC3 LOC101929372 KHDRBS2 LRRC32 MAB21L1 PIWIL1 ZNF276
TMEM30A-DT CFAP107 GCSIR PYHIN1 AC008429.3 GUCY1A2 PTGIR MRPL44 ADRA2B AC004522.3 IKBKE AC012150.2 NRXN3 ENSG00000259121 DPP4 RN7SL594P KIF7 ENSG00000248799 MIR3163 CNBD1 AC103769.1 RNU6-947P RPL29P29 FKRP GCNT1
MED11 SRA1 ENSG00000276664 AL136038.2 MIR155HG RNU6-1050P ZNF780A AC009061.1 YBX3 NLN RNA5SP441 ACADL RNU11-5P AC006299.1 ENSG00000213620 ENSG00000270435 CDK2 PSME3IP1 TSSK3 BZW2 NIPSNAP2 TACC3 BEST2 AC131212.1 TMEFF2
AC022364.1 SNORA11F RIMS3 HERC6 AL512598.1 SELL LOC124903956 AC104123.1 EML6 PLXNB3 LOC105372703 DRD1 MIR4754 NME4 ASRGL1 SPINK4 NDUFA3 AC132192.1 AGER GLS NOMO1 PLA2G5 PALM2AKAP2 CHAC1 ENSG00000250678
BTRC RPL9P22 ENSG00000235052 RAVER2 EIF4A1 TYW3 MIR3150A CMTM2 ENSG00000258375 ENSG00000213574 AC006159.2 BEX5 KLHL42 SCARNA18 RN7SKP202 ENSG00000278020 UPP1 ENSG00000232687 AL133245.1 AC022762.2 LINC02868 ARL8A UBN2 ENSG00000270969 AC008686.1
ENSG00000260572 ENSG00000249924 TNFRSF17 AC091179.1 COX6A1 HSD17B12 ENSG00000277466 ATP5MGP7 ENSG00000223741 DPAGT1 NMT1 LOC124904072 CFAP221 ZNF184 DLG4 KCNK4-CATSPERZ TVP23CP1 PER1 RPAIN AC242426.3 COL18A1 HCK RNU7-26P AK5 LY6L
TMEM237 GCNT3 AC139887.4 AC063979.2 ZCWPW2 AC245140.1 ENSG00000228201 ENSG00000255182 RPL7AP9 STEAP1 LINC01637 PLPBP ISM1 RGP1 AL355482.1 CDH9 GAS2L1 RNU7-110P MIR4634 MT-TK AC079447.1 ENSG00000279340 CCZ1P1 ENSG00000220831 HSD11B2
AC011498.1 PHC2 ENSG00000242326 FBXO46 LINC00836 ENSG00000257576 ZNF35 RNF41 ENSG00000225302 ENSG00000256632 HGSNAT ZFAND2AP2 LINC01906 HMGA1 AC137936.1 ENSG00000279817 CFAP144P1 SREK1 AL353732.1 OSTM1 ZNF41 STK3 ENSG00000264503 LCA5 PNO1
ENSG00000264061 ENSG00000267228 RNA5SP283 SIAE RNU2-10P ENSG00000277653 SEC24A ZNF684 RFC1 MREGP1 ZNF76 ENSG00000277795 KLHL3 TMPRSS11D PRPF18 LINC02388 AL606519.1 ENSG00000234775 U47924.1 ENSG00000232474 SLC7A2 ENSG00000278004 ZNF821 SNORA80B AC027682.6
ENSG00000236262 LOC124900557 AKR1C2 LINC01770 NDUFAF8 HPCA ITGB2-AS1 RDH10 RGCC DOP1B ENSG00000279983 C1QL4 BCR NEMP2-DT DTNBP1 HAGLR SELENOTP2 LIG3 C18orf63 LINC03041 LINC01010 ENSG00000248766 CYLC2 AC011369.1 TGS1
RN7SL845P IVNS1ABP LIN28B AC012640.3 TMEM182 RGPD8 LIME1 CBX4 SSBP4 IGHVII-44-2 MIR8084 COPS7A CARNS1 DOK4 ACTRT3 CD37 SLC12A7 ENSG00000233483 HAGHL MOXD1 GPRASP1 AC012309.2 CUL7 CARD8 ENSG00000240097
AC106864.1 TMEM40 ANXA2R TIMM13 THAP1 AC006115.1 SNX18 ECI2-DT ALG6 POLR2K IGLV3-9 AC090957.1 AL365181.1 DCDC1 NOL12 SCHIP1 CREB3 TRAM2-AS1 NAA40 MIR6801 TNK1 ELMO1 ICE2 ENSG00000261575 ENSG00000232202
RPL21P33 RN7SL471P CFAP144 COMMD3 SPMIP6 ENSG00000280389 ENSG00000228956 SEMA5A-AS1 LOC112268410 PDE6D ZFHX4-AS1 LINC02287 RGS18 ENSG00000258690 CENPX AC026785.3 AGRP BEND4 GALK1 UQCRC1 NUDT21 CCNB1 UFC1 CFP POLR2J
LOC105374171 ENSG00000177738 AP003064.2 MT-ND6 CCS MT1M ENSG00000215878 NUFIP2 SET SLC8A1 ASTL RAMP2 ENTPD1-AS1 ENSG00000225507 WDR6 ENSG00000215317 AC093732.2 SCEL TRIP4 WWC2 C19orf44 OXA1L-DT ARHGAP31 ENSG00000237929 ZBTB12
SNORD30 TM4SF18 ALDH9A1 ANKRD26 ENSG00000240298 RPL7P17 BRCA1 RNA5SP248 IL33 ZNF670 ENSG00000279031 LRRC23 FTH1P2 PCA3 ST6GALNAC1 AC006041.1 RNA5S17 SCUBE2 ENSG00000268797 ZNF528 GPKOW CRB2 TMEM178B DKK2 GMPPA
ACVR1B CCDC107 AC090181.2 ENSG00000227722 ANKRD33B SYNJ2BP ENGASE MIR3927 ENSG00000257582 SEPTIN2 LOC124900318 TMSB4XP4 AC005162.2 FAXC ASNS TCN1 LTB4R AC011995.1 MIR297 KCNK4 LOC101929106 IGFBP1 AL359094.2 AC096588.1 LOC105369908
TRIM13 POMGNT1 ENSG00000283576 GLT6D1 HAGH TIRAP HNRNPUL2-BSCL2 NEIL1 NLRX1 KLK8 DUSP28 FDFT1 ENSG00000245958 PSME2P3 TMEM242 ENSG00000245281 H4C2 ZNF423 CDCP1 AL138759.1 AC092119.3 AC009955.2 TSPAN1 DUTP3 AC108002.1
ASXL3 SERPINA1 RNU6-1048P NEMF AL109763.1 MRPL37 KANSL1-AS1 PRANCR FZD5 NR2C2AP TTC23L-AS1 AC005160.1 GAS2 ENSG00000205412 AC079915.1 TRIM59 ZNF843 ULK4 RPL39 ENSG00000228860 NUTM2A-AS1 C17orf113 NPAS3 ATXN3 MPDU1-AS1
ENSG00000259421 LINC02980 SGK2 MAP2K2 SARS1 BGLAP ENSG00000259251 ENSG00000274605 PPIL2 DCTN3 ENSG00000274293 COQ2 LOC107985432 CORO2B PSMD3 AL449266.1 MRPL1 OR4T1P ENSG00000228585 LOC101927702 SPIC MIR4749 ENSG00000167459 TBC1D21 ZNF778
ENSG00000248409 RB1CC1 HERC1 HOXC4 BLOC1S3 SQLE SETDB1 LOC124900330 ARL14EP SLC9A2 MYO9B FN1 ENSG00000260803 AP000753.1 HMCES ENSG00000240708 DEUP1 ENSG00000260123 ASPG PTPRZ1 ENSG00000196242 SLAMF6 ENSG00000217041 ENSG00000261420 KIF3B
ENSG00000227110 CCDC136 NT5C1B SDCBP LINC00466 NUDT19P5 TMEM128 TRMO PSMD4 ENSG00000176289 DHFR AC092757.3 ENSG00000224928 LOC124901619 POLR1A PMS2CL LSM10 HYOU1 TIMM22 CHKB ENSG00000257254 CAMK2A ENSG00000248161 EDC3 RPL7
ENSG00000231154 CFAP68 MIR610 ALOXE3 PSMG3-AS1 ARMCX5-GPRASP2 USP11 MIR6889 FSIP2 ENSG00000257065 CWC15 AC007292.2 RPL7AP69 RNU1-6P MPZL3 ENSG00000255109 BMP2K-DT SACK1F ENSG00000268407 EP400 ENSG00000234571 FAM181A ITGB5 MIR6780B AGK
PRMT9 AJ239328.1 RAD51C ENSG00000266527 DHRS4 ULK3 BPIFA3 LINC01559 ENSG00000256407 SDHAP2 ENSG00000279719 ICMT-DT RN7SL794P MYLK ENSG00000231471 AL121890.5 SMIM28 ENSG00000250740 ERVK3-1 OR51F5P WDFY3-AS2 LLPH MAPDA PCAT7 ENSG00000258539
SHANK2 AL035420.1 AP002478.2 NELL1 AP003100.1 LINC02815 GLYATL1-AS1 AC006483.2 SKA2 RNU2-72P BPIFB5P CAPNS2 ZEB1 ZBED8 FBXW4 MAFG-AS1 ENSG00000281937 ANKDD1A RNU7-1 ADGRB2 LINC01348 ENSG00000234962 PSMD7 ENSG00000250885 ENSG00000254406
DHRS1 AC010894.3 CYP19A1 BHLHE22 AC008759.2 ENSG00000252473 ENSG00000279161 ENSG00000264373 FGFR1OP2 TSPAN18 ENSG00000279369 MIR124-1HG EEF1B2 RNF216P1 B3GALT2 CDK18 C11orf52 COXFA4 STOML3 ENSG00000271187 C8orf88 PDZK1 ENSG00000251298 LINC00667 CCDC87
IFT22 RNU6-589P PUS3 RPS15P6 AL137856.1 ENSG00000254104 AP000755.1 SLC26A11 UBE2B RPL31P22 MIR4540 EMP1 MIR30C2 ENSG00000248491 NIBAN2 GPR68 ENSG00000212395 ENSG00000250620 CYP2G1P ENSG00000202512 SLCO1A2 LIN28A BMP3 VTCN1 AP001469.1
VGLL3 ABCC5 LOC105371240 RPS10 CXCR3 LOC101927344 ETV2 ZBTB11-AS1 AL359697.1 WWC2-AS2 MFSD12 LHX4 MIR8078 ENSG00000176857 HERPUD2 LGI1 CRADD HBE1 EGFLAM AIDA AL049777.1 RNU6-807P RNU1-2 SELENOT LOC107984970
PARP9 PRRT1B ENSG00000272154 RN7SL309P NFKB1 LINC01500 SENP8 AL442128.2 GPATCH11 ALG10 TANK IGFALS AC106739.1 SH2B3 ENSG00000226045 AC079070.1 ENSG00000249485 PSMC6 EIF2AP1 PGAM1 TMEM74B ESR1 PAX8 ZNF3 ENSG00000255958
RPGR H2AC6 TICRR ST13 RNY4 AC073896.4 GAS1RR PCCB CIB1 LOC105371734 TMC1 CHMP4B PCGF6 AL133410.1 AC069148.1 SEPHS1P6 LINC01069 RNA5SP120 RBMX2 SNORD36C MICOS13 SMAD3-AS1 GIPC3 ZFR MIR152
NFE2 ETNK1-DT RNA5SP499 RPL27P12 PELP1 PDE4D-AS1 ENSG00000231648 FAM133FP CKS2 ENSG00000229652 AC016717.2 KRTAP4-11 RAB3D Z68871.1 ENSG00000235616 MRC1 G2E3P1 MAP1S POMP ZNF253 VPREB3 ENSG00000268364 PGLYRP2 RLIG1 LSM5
ACBD3 MALAT1 ENSG00000249996 ANXA4 AC025465.2 NKX3-2 ZNF627 SUMO2P12 CRLS1 AC126763.1 ENSG00000273084 AC025465.4 ENSG00000271335 ENSG00000235253 TELO2 AC137630.3 ENSG00000254212 ANP32B LYST-AS1 LINC01273 AL121672.3 SPTBN2 MIR223HG AC005304.1 OR5B15P
YPEL4 MIR4470 AL022724.2 FURIN CCDC175 ENSG00000248571 FAM204CP ENSG00000230323 AL356310.1 LOC101928335 FBXO10 RNU6-112P ENSG00000250979 RNU1-54P ENSG00000250644 HEMGN AL162595.2 PCDHA3 LOC100288073 AL138767.2 ZNF232-AS1 ENSG00000261208 SLC9A5 AC096649.1 AC012181.2
MYC KCTD4 SACK1H PDIA2 RNU6-259P AC109322.1 AC004832.4 H4C3 SAAL1 IGHVIII-76-1 INTS6L ETDC ENSG00000226965 EIF2B1 MIR644A SETBP1 AC018653.1 PRELP ENSG00000218499 SOCS3-DT ENSG00000250340 GOLGA2P1 PARP14 ENSG00000270781 RIPK3
SLC34A2 ENSG00000263873 CMTM7 PLS1P1 RNU6-335P LINC02272 GLDC ZKSCAN2-DT SPOCK1 ENSG00000234017 SEC24B H3P42 HIST2H2BB IFI27L1 GABRG3 ENSG00000279692 TFAP2D MIR6070 ISCU MYLK2 AC010336.6 ENSG00000278526 DKK3 CIT ENSG00000259846
DIRC3 DNAJC25 ENSG00000250869 LINC02823 PNISR ENSG00000241334 AC016394.2 ENSG00000241815 LOC124900268 PRSS48 ENSG00000229878 ENSG00000231018 C8B ASB6 ZNF695 CNTN5 ENSG00000231933 ENSG00000223478 SPCS2 ENSG00000206417 OR10R3P TLR10 NSDHL ENSG00000204529 RNU6-107P
MIR1293 SGMS1 RNU7-124P MISFA AC018904.2 IER5L LRRC43 PRRC2B AC121761.2 KANK2 ZC3H11C QSOX2 PAX1 HOXA13 AC002519.1 ENSG00000261582 ECHDC1 TUBB1 ZMYND11 PRSS51 C2orf69 SLC12A5-AS1 C17orf67 MT-TF HPN-AS1
ZNF603P REPS1 TMEM82 USP49 ENSG00000224289 SLC39A12 SNORD65C ACAN COMT ELAPOR1 FGR SF3B3 SNORA3A MDN1 VWA8-AS1 RNA5SP335 ENSG00000233966 ZNF804B DPH3 RIMS2 DNAAF19 RNF122 RNU7-136P LOC105372558 ANKRD36B
RBM27-POU4F3 ARHGAP40 ENSG00000240375 CHMP1B AC087430.1 NEO1 CSTF2 RPL19P20 ENSG00000236714 PTCHD3 ENSG00000230061 H4C6 ENSG00000268193 TRBV20-1 STK33P1 CNTF ENSG00000236044 FAR2 ENSG00000234678 PGRMC1 SERPINB3 ENSG00000271378 GALNT12 KHSRPP1 MFSD11
ENSG00000231280 ENSG00000248543 LOC133332 TYR RPS6KB1 LINC02067 FUT9 TRIM54 RNF133 ENSG00000277124 EEF1A1P47 AOPEP ENSG00000262560 ENSG00000253552 MIR3161 KDELR1 ZNF280C LOC124904917 RTN4R ENSG00000228252 SLC39A13-AS1 GFOD1 RN7SL163P GOLGA7B-DT ARMC3
LOC124904668 RFPL2 LOC107984761 UGT2B11 ENSG00000255401 MIR4779 ENSG00000250933 HLA-DQA1 PFN1 ENSG00000217825 ENSG00000260209 GJC3 CD47 PHF5A TOPORS AL360012.1 MIR30A LSAMP MAL2 KDM3A ZNF66 HECTD4 ENSG00000236698 ENSG00000213150 ENSG00000205822
ZNF189 ENSG00000235319 ENSG00000253843 WDR11 TMEM18-DT ENSG00000224630 PIGM ENSG00000270664 LINC01654 ENSG00000269968 FAM174C SNORD27 MPV17 HPS4 ENDOG ERICH6 SYTL4 MIR4256 SPATA41 ENSG00000280125 RPS2P7 SCAP ENSG00000224128 ENSG00000257894 MIR6790
MRM1 TTC1 LOC124902105 ABCG2 ATP1A1 ZBTB41 RN7SL455P STAT6 MIR664A C3AR1 GRHL2-DT LOC124902803 DGCR5-1 ADPGK-AS1 MIR924HG SLC26A10P SLC12A2-DT LINC01387 RMI2 ENSG00000278482 THUMPD3 ENSG00000250634 SMG8 OTX2 PHF3
IL36RN KLC3 FAM9B PDGFC LINC02950 ZNF317 LIG4 ENSG00000230021 TMEM44 H3C1 BEX1 RNU6-422P LMTK3 RPL28 DAP AL391704.1 ENSG00000283511 SLMAP TIGIT LOC105372710 RNY3P4 ENSG00000267174 LRIF1 ENSG00000218749 MVB12A
UTS2 ZNF56P AC068254.1 ITGB6 U2SURP NKAIN1 AC021594.1 ENSG00000279433 NR2F1 ACSL4 CFAP74 CCDC166 ENSG00000283483 SLC39A4 LIPH ENSG00000259522 DHX38 NKAIN4 STMN1 ENSG00000063587 IMPG2 MYO18A GPR143 SCAMP3 DSE
RNA5SP470 HK2-DT MRPS16 ENSG00000255965 MKRN1 KCNMA1 RNU2-17P MTHFD2L TMEM123-DT ENSG00000178596 CCNG2 ZNF429 ENSG00000226942 PRR7 SULT1C4 ENSG00000259688 SLC2A9-AS1 ZNF518B PAK5 SMAD5-AS1 LINC01506 LNP1 STAM2 AC211476.2 MIOS
RN7SL443P GCFC2 OR5A1 ZNF790-AS1 ENSG00000224886 SMAD1 AC091062.1 CAMK2N2 JUNB LINC02433 LOC124903852 MACO1 CDC20-DT Z97200.1 AC134682.1 MIR4493 ALDOA ENSG00000269921 ZNF319 EHHADH GIHCG HTR1D MAGED2 JUN RNU4-42P
ENSG00000259115 AL392048.1 GNRHR2 AL353614.1 snoZ196 RPS4XP1 POLA1 AC116609.2 ENSG00000279422 ZNF425 SLC26A2 SAMD12 ATP5IF1 WTIP MIR499B Z98749.1 EFHD1 AC012615.1 ATP5PFP2 CRYBG1 IL3RA ENSG00000253823 ERGIC2 ANKRD34A ENSG00000220540
BCAS4 AHNAK STAC2 ENSG00000231294 RPL29P34 NLRP10 SPG11 CD101-AS1 STX3 AC099687.1 CIBAR1-DT RALGAPA1P1 AP000866.6 AC011601.1 ITGA5 UFSP2 TCF12 ARHGAP6 SLC26A5 TENT2 MIR154 TPI1 AC007378.1 ENSG00000255074 SORL1-AS1
ENSG00000226822 LIAT1 NCOA3 CDC73 ENSG00000230434 ENSG00000251301 ENSG00000256950 ENSG00000258244 LINC00189 EIF2AP3 ENSG00000269385 AL132711.1 FMOD CORO6 RPSAP35 CHCHD6 LOC124900437 LOC105379051 TUBGCP4 ENSG00000213205 TBC1D23 RPS9 AC004492.1 MIR4449 SASS6
DIPK1A LOC102723834 TRBV10-3 PML AC024337.2 ENSG00000245059 HOXA1 HIGD1C PPP1R26-AS1 ST8SIA2 SUZ12 AC015849.2 ELK2AP AC008805.2 PSMC1P1 ST3GAL5 ENSG00000233766 CFH ENSG00000265293 LINC01013 RARS1 LOC101929470 OR10J9P OR10J6P TP53I13
AC009318.2 IPO13 ALG11 RNU6-874P LINC02909 POLDIP2 IQGAP3 MEIS2 S100A9 ENSG00000224240 ETAA1 LINC03023 IGHV3-13 AC006357.1 PIN1-DT CDNF ENSG00000225689 CGNL1 MAP2K4P1 GLRX5 MECP2 AL158071.4 TNFRSF25 AC087071.2 HLA-C
ENSG00000237004 SH3TC2 ATP6V0D2 ENSG00000247699 TMF1 LINC02068 ANO10 LAX1 TMEM184C CEP128 ENSG00000230402 AC009743.1 SLC37A4 AIDAP2 ENSG00000236153 KRT6B ADK KRT5 ZNF37BP AC087318.1 SALRNA3 DNAJC3 ENSG00000240524 MAP3K5-AS1 CHCHD10
AVPR1B PLAGL1 LOC105377043 FRG1CP LINC02945 FBXO28 SPOP GDPD4 AC007513.1 C1QTNF9B LOC105374989 TEX12 ZNF205 RNU6-1013P NEBL DNAJB9 IDO1 LOC105371757 YTHDC2 ENSG00000259457 ZNF767P SDK1 ENSG00000231840 FAM169BP FRG1
LRRC10B ENSG00000253395 RNU6-603P RNA5SP124 EXOC3L4 COPS5 RPL17P28 IL20 LOC102606466 SECISBP2L PPP1CA ENSG00000261522 SH3BP5 IFNA11P DRC10 RNU6-704P RNA5SP322 LINC01280 SLC10A2 ENSG00000259348 OGFR-AS1 ENSG00000257271 PI15 MED26 TLDC2
PLCXD3 AC126175.2 PKHD1L1 DKK1 ENSG00000215811 ENSG00000254197 BCOR NPHS1 SULT2B1 ZNF804A RPS8P5 LINC01703 ENSG00000269243 MIR1260B KIF26A AC027644.3 ZNF566-AS1 TRIM49D1 GALNT16 EHD3 COL10A1 SLC13A3 LOC105374769 ENSG00000243930 CDK20
ATP6V1G1P4 ZNF597 AC016907.2 RBP4 SPRR2A ABLIM3 PURA MTMR1 LEFTY2 FAM171A1 LAMTOR2 ENSG00000213713 ENSG00000237026 RN7SL440P DTNB SPMIP3 GH2 ENSG00000228121 ENSG00000280144 SNORD58A NUP88 RNU6-1231P WASF2 ENSG00000273373 MIR4293
TRGV7 SBNO1 RNA5SP35 IL6 LIN37 CFAP210 LCE1E VWA5A AKT1S1 AC025437.5 AL137220.1 CACYBP EI24 MIR124-2HG LOC101928994 FLYWCH1P1 KCNJ15 SH3GL1 STX4 FOXRED1 RNA5SP297 NUCKS1 ENSG00000230564 ENSG00000275908 COX15
ADCYAP1R1 KCNJ11 ST18 MIR3678 AL132875.2 GLYR1 A2ML1 AC105137.2 ENSG00000227969 CFAP53 IGLV3-16 RNU6-703P ENSG00000225979 LOC124900344 AC090912.3 AC007036.1 NR1H3 AC099550.1 ENSG00000234705 IRAK4 AC022498.1 LOC102724624 AP003068.3 ENSG00000254727 ZNF25
ENSG00000229256 ENSG00000254454 FHL1P1 ENSG00000231169 AC091271.1 SLC25A14 BTF3L4 SNRPGP18 CNOT6L NT5E AC021180.1 AGTR1 AC009271.1 DLL1 PGBD2 RNA5SP285 FPR2 RNU6-563P EEF1GP4 CD2AP DHRS11 RNU6-435P OR2W1-AS1 SSNA1 AARS2
ENSG00000234175 BRINP3 POLR2F-AS1 MIR3197 MAGOH-DT MMP16 NRDC GLI2 KLHL12 ECI1 LINC02840 BARX1-DT CREM DNAJA2-DT MAGEF1 HIC1 ENSG00000250622 IGFBP4 CHAF1A DDB2 KLHL22 CTSL LOC124901635 RANGAP1 ZP2
DSG1 TUBB8P3 NAAA CP METTL6 MIR4772 ACOT12 P2RX6 SPAG8 CLIC3 MYBL1 MTND3P6 AC034229.4 MPIG6B KRTDAP IGBP1P3 ENSG00000250546 FRZB AL139349.1 ENSG00000252787 KRT16 HMGN3-AS1 TRAJ59 BMF TENM4
DMKN AC093725.1 KIAA0408 TMPRSS11E AFAP1-AS1 WFIKKN1 REX1BD AC007333.1 ENSG00000260497 PDE4B ADAD2-AS1 LOC101928389 LINC02154 AC009097.1 TMEM171 KIAA1614 AC131971.1 ITM2B DBN1 HPS3 ENSG00000281741 CHL1 ENSG00000249116 MOS ADGRL1
ENSG00000261130 AL451085.1 CETN1 ENSG00000254780 BUB1B SEMA5B SYNPO DDX17 UAP1 ENSG00000131152 ENSG00000275592 AL162274.2 ENSG00000274086 SLC43A2 CITED2 ENSG00000223282 MIR4664 RPL27 GGPS1 TMEM14A RN7SL607P LOC115308161 ENSG00000229291 RNF212 ATP6AP2
PRSS41 LETMD1 GARNL3 ENSG00000267157 IGHV7-34-1 PDZD4 COX6B2 ENSG00000267656 RYK PDSS1 AL731577.1 TRMU SALL2 C2orf80 PKN1 AC009117.2 ENSG00000232220 AC008083.3 ENSG00000270024 WSCD2 GRIN2B PRDM6-AS1 CD9 LINC02347 PPIAP17
PDE4D ENSG00000279119 LOC124900285 ZBTB48 MIR6792 ENSG00000236792 CYP51A1-AS1 ARHGAP15 PDE7B-AS1 SRP14 LOC124900275 DYNLL2 ENSG00000225905 ENSG00000250825 RNU6ATAC42P ENSG00000258998 NAV2-AS3 ENSG00000219681 CRTC3 LOC100288590 PCMT1 MIR1302-6 LOC105370024 CLDN5 PLEKHA5
SCGN AC010729.2 MAD2L2 RPL4P2 LOC124900452 AC034102.6 LYPLAL1 RNU6-1260P TOGARAM2 C3orf52 RASAL1 IGHVIII-5-2 NQO2 RN7SL783P EPHA7 TTLL10 ENSG00000213999 ARHGEF10 ENSG00000258981 RNU6-946P LINC00113 ENSG00000272980 MMP19 CXCL12 LOC100421028
TP53TG5 LINC02552 EDARADD AC005609.4 NHLRC4 ENSG00000253633 RNF130 TSHZ2 ALDH16A1 ENSG00000230992 CFAP69 TMEM186 PLEKHM3 ENSG00000253102 CLCNKB AC004067.1 MIR4795 CABP4 GNPTG TM7SF3 RPH3AL OR4F4 LGR6 SLC50A1 SSH3
ENSG00000213157 LINC02752 IGLV3-6 UBFD1 ZNF530 ENSG00000225727 ENSG00000214125 MIR135A2 LCDR RNU2-4P FBXO15 CLDN16 ENSG00000277188 NLRC4 CRYZ LINC03021 MIR548T ENSG00000231920 PDGFD USP13 GINM1 KIF5A IL16 ABHD17C NRM
ENSG00000242154 AC106820.4 PNPLA2 TMEM121 MFAP3 RN7SL750P CXXC4-AS1 AC092112.1 STARD3NL AQP9 AC009090.1 ENSG00000237319 SOCS5P3 NEUROD4 ARL6IP4 RFTN1 MOV10 CARD11 CEACAM7 ENSG00000243961 CYREN RPL8P2 AL691515.2 PRDM16 MORF4L1
ENSG00000178734 AL358472.4 NEURL4 ZNF284 SLC1A2 PLXNA1 MMP12P1 LETM1 PCID2 RNU6-411P RPL7AP15 KRTAP1-5 ITM2C LINC01082 MIR500B ST3GAL6 TAF3 ENSG00000214288 LMAN2L LINC01614 USP5 ERLIN1 AL451049.1 AMIGO1 RSAD1
CLSTN3 ENSG00000259720 UCK1 SLC24A3 RIOX2 TRAJ61 ENSG00000255968 RPS12P5 LINC03223 LOC100132280 ENSG00000251648 PPP1R14D AC007405.3 TMEM235 SUSD6 SNHG20 RNU4-78P ZNF587 UGCG ENSG00000277576 DNASE1 TOX4 ENSG00000230612 DGKG SMC6
AL118558.4 OXNAD1 RN7SL741P DTWD2 SLC18B1 MTCH2P2 RACK1 CFAP157 NOX5 SNRPN ENSG00000236942 SPDYA SPC24 CDCA7 RAD1 AC008115.2 ENSG00000227508 ENSG00000258427 SNORD65 CD83 DISP3 TYMP MARCHF1 DPY19L2 TTL
ABCA2 ENSG00000253182 DPP9-AS1 RNA5SP240 AC093010.2 RNU6-432P AL353803.5 DUSP13B SLC38A2 RPL21P28 ENSG00000236658 AC016027.1 RN7SL653P NOG ENSG00000249253 ALDH4A1 OR10S1 FREM3 AC002401.1 AC091045.1 CDH26 SLC13A2 ENSG00000280010 ENSG00000212163 PLEKHG6
ZNF667-AS1 ENSG00000258082 IGFBP7 CATSPERD TWF2-DT CDH22 OBSL1 ENO2 ACSM2B EREG AL691515.1 CHPF2 ENSG00000260012 ENSG00000261092 AC010336.3 JPX MEIOB ZCCHC4 AL359502.1 ENSG00000233717 PYROXD2 APOBEC3C TAPT1 DPYSL5 FANCF
TMCC1-DT DIXDC1 RNU6-796P MIR548D2 SURF1 RBL2 ENSG00000181227 ADCK5 ENSG00000213443 SCAI ENSG00000272525 AL807757.2 ENSG00000271119 ENSG00000150732 RNU4-40P MRPS11 PRICKLE3 CYP2AB1P MRPL21 LINC02465 RNU6-873P AC017015.2 AL391834.2 AC079584.2 RNU6-804P
ABCB7 ENSG00000258215 APOOL LINC01665 PIM3 ZKSCAN8 RUFY1 SAXO2 TBL1X ENSG00000237274 ATP5F1E RDUR TRIM72 AC130456.1 GPR146 RN7SKP9 ENSG00000244541 RPS3AP9 EARS2 AA06 MT-TR RN7SL285P CTH AC007785.1 SRSF8
SLC22A23 SNORD17 ENSG00000228430 PPP1R3C TCF25 EEF1G DIPK1B SLC25A6 LOC105374971 LOC100422453 AC104457.2 ENSG00000206168 SLC5A6 PNMA8C LOC101928893 DDX50 EFNA1 TMEM41A ADM2 ENSG00000272438 MAP4K5 AP000781.1 HEPH AKIRIN1 LOC124900326
DUS1L MIR3661 LDLRAD3 ENSG00000103472 OR10G4 ENSG00000258611 RPTOR RNU2-71P AC015660.2 RAB22A PON2 METTL9 AC117503.1 IL22RA2 MED13 ENSG00000281620 PRKCG TAS1R3 MCTP2 AC004637.1 OR2F1 ENSG00000225712 ATP6V1G1 MAP1LC3C AC090948.2
PJVK NCMAP ENSG00000233928 CNPY1 ENSG00000225938 SYNGR4 ENSG00000246982 ENSG00000274836 ENSG00000235669 MYOM2 ENSG00000249519 NPTX2 ENSG00000227398 SNRNP70 AL136295.6 RTL9 ENSG00000264031 ENSG00000248121 ARSI POGK CDK11A ENSG00000273595 THEM6 MIR184 PLK2
ENSG00000218976 MIR1258 CHMP1A LINC00957 ENSG00000249934 AGPAT1 MIR7977 MIR3934 PRAG1 ENSG00000213786 RNU6-307P LINC02107 SLC37A3 MYOF PHAX EBAG9P1 EHMT2 SLC75A1 RPL24P8 CAMSAP1 CAMK1D ZC3H6 ENSG00000226652 NSUN4 ADGRF4
TNK2 TACR1-AS1 LMOD1 MRAP MIR3609 ENSG00000272772 RNU6-877P INPP5B ENSG00000267532 MTERF1 SOWAHA PPM1F ENSG00000270347 LOC101928894 NOL9 FCAMR ICAM2 ENSG00000279881 MIR4273 SPEN-AS1 ADORA2A-AS1 OSER1 AC087897.2 KRT223P GORAB-AS1
SOCS3 SEPTIN7-DT RPL10P3 PRMT1 CPT1A AC021146.12 IVL LINC02709 LINC01117 ORAI3 ZFP3-DT TUBB4BP2 SNRPB ENSG00000258810 CAMKMT CHRM3-AS1 SYS1 CA12 ENSG00000248480 ENSG00000235491 ZFP36 TRAPPC8 ZNF492 SPHK1 ZNF816
ENSG00000237276 CD68 JOSD1 WARS2P1 WDR47 S100A10 ENSG00000254497 SMARCE1P3 DNM3 ENSG00000162840 ZC3H18 UBE2U GPR75-ASB3 ENSG00000265453 ACTR3C RPL21P83 RB1 LINC00706 CPZ RIT2 ZNF432 ENSG00000227236 ATP2C1 LMNTD2 ENSG00000206090
ZFAND2B PAN3 THOC3 AC004801.5 WEE2 ATP5MG MOSPD1 LINC01206 ALG1 APOB AL049794.2 LINC01270 ENSG00000270433 AC007193.1 GINS4 AC011479.2 GTPBP1 ARPIN ENSG00000278918 GDAP2 MUSTN1 ENSG00000241754 FZR1 RHOJ MYOCOS
LINC02538 PPP1R12A C11orf68 AHCY DZIP1 NBPF3 COX18 ATAD3C MIR548AI ENSG00000254582 ZNF778-DT SEPTIN10 SLIT3 SCUBE1 PPP1R1A RNY4P6 LOC105373411 NIN ENSG00000248966 RNU6-1039P COPB1 TTC19 LINC00926 DIRAS2 PSMA3
GLT8D1 LINC00847 ENSG00000226370 TMEM266-AS1 LPCAT2BP ENSG00000279677 NEDD9 AC008080.3 SLFNL1-AS1 ENSG00000263020 ZNF263 ENSG00000248702 ST6GALNAC4 SMG1P5 ENSG00000159712 C6orf15 STAT5A ENSG00000270494 RGS7 HCN3 AC120114.2 RUVBL1-AS1 PCNX4 SAT1 CAP1
AEN ENSG00000253884 CDC40 ENSG00000257773 PLK4 SLAMF1 MNAT1 RCAN3 NTRK1 AL355596.1 MMP27 VMA22 CRYBB1 VMA12 MIR148B OR8L1P NMBR TEX54 LINC00575 GREM2 ENSG00000215871 CYS1 SRSF11 KPTN SNHG18
ATP2A2 ENSG00000230482 CAVIN2 ENSG00000229447 TSLIG3C CDO1 MN1 MIR25 SNORD69 RNU6-818P CRISP1 FBXO27 SOX1-OT AL121987.1 LMO2 SLFN12 SLITRK1 ATP5PD CCDC160 AP005271.1 SPRY2 RAET1E-AS1 NOL10 ABALON ACAT1
ENSG00000232238 AC125613.1 UBA7 MLIP-IT1 LIN7B KRT6A AC025162.1 CCNJL AP001033.2 RNA5SP144 KRABD3 ACSM1 CCDC183 SHISA8 RINL NMRK1 TMEM184B HRGP1 FGF10 MPV17L2 SRRM1P1 DNPEP ZNF174 TEX264 MALSU1
